# GOBP_NEGATIVE_REGULATION_OF_MRNA_PROCESSING

Organism: Mus musculus
Source: MSigDB 2026.2.Mm, GO biological process

negative regulation of mRNA processing

Members (26):
C1qbp, Rbm20, U2af2, Rbm10, Hnrnpa2b1, Srsf10, Npm1, Srsf9, Ptbp3, Rnps1, Acin1, Akr1c6, Srsf7, Dyrk1a, Rbm42, Hnrnpl, Tra2b, Sfswap, Ptbp1, Rbmxl1, Pcbp4, Srsf6, Hnrnpk, Celf4, Srsf4,
Sap18

Exact source: GO:0050686
